microRNA set: PDK4
Species: Homo sapiens
Database: miEAA, NPInter mature

microRNAs (81):
hsa-miR-431-3p, hsa-miR-200c-3p, hsa-miR-155-3p, hsa-miR-589-3p, hsa-miR-3132, hsa-miR-494-3p, hsa-miR-346, hsa-miR-891b, hsa-miR-1237-3p, hsa-miR-29c-3p, hsa-miR-181d-5p, hsa-miR-548x-3p, hsa-miR-942-5p, hsa-miR-532-3p, hsa-miR-146a-3p, hsa-miR-548e-3p, hsa-miR-136-3p, hsa-miR-200b-3p, hsa-miR-514b-3p, hsa-miR-29b-2-5p, hsa-miR-455-3p, hsa-miR-181a-3p, hsa-miR-1200, hsa-miR-377-3p, hsa-miR-125b-2-3p,
hsa-miR-15b-3p, hsa-miR-15a-3p, hsa-miR-885-3p, hsa-miR-548f-3p, hsa-miR-556-3p, hsa-miR-548c-3p, hsa-miR-24-1-5p, hsa-miR-378c, hsa-miR-545-3p, hsa-miR-4261, hsa-miR-2053, hsa-miR-602, hsa-miR-224-3p, hsa-miR-129-2-3p, hsa-miR-607, hsa-miR-543, hsa-miR-3144-3p, hsa-miR-514a-3p, hsa-miR-422a, hsa-miR-103a-2-5p, hsa-miR-29a-3p, hsa-miR-6838-5p, hsa-miR-760, hsa-miR-205-3p, hsa-miR-129-1-3p,
hsa-miR-4272, hsa-miR-150-3p, hsa-miR-3145-3p, hsa-miR-497-3p, hsa-miR-33a-3p, hsa-miR-4297, hsa-miR-4255, hsa-miR-34a-3p, hsa-miR-181b-5p, hsa-miR-548a-3p, hsa-miR-3117-3p, hsa-miR-24-2-5p, hsa-miR-555, hsa-miR-429, hsa-miR-642a-5p, hsa-miR-148a-3p, hsa-miR-16-1-3p, hsa-miR-3163, hsa-miR-329-3p, hsa-miR-664a-3p, hsa-miR-4262, hsa-miR-586, hsa-miR-361-3p, hsa-miR-29b-1-5p, hsa-miR-374a-3p,
hsa-miR-181c-3p, hsa-miR-424-3p, hsa-miR-195-3p, hsa-miR-9-3p, hsa-miR-612, hsa-miR-603
